positive regulation of cardiac muscle fiber development
Mus musculus, Gene Ontology annotations

Any process that activates, maintains or increases the frequency, rate or extent of cardiac muscle fiber development.

Identifier: GO:0055020
Synonyms: positive regulation of cardiac muscle fibre development; positive regulation of heart muscle fiber development; up regulation of cardiac muscle fiber development; up-regulation of cardiac muscle fiber development; upregulation of cardiac muscle fiber development
Parent terms: is a positive regulation of cell development; is a regulation of cardiac muscle fiber development; is a positive regulation of cardiac muscle cell differentiation
Regulates: positively regulates cardiac muscle cell development
Aspect: biological process
Evidence codes: IEA electronic annotation; ISO sequence orthology; ISS sequence or structural similarity

Genes annotated directly (1):
- Bmp4 (bone morphogenetic protein 4): involved in, ISS; IEA; ISO
